Organism: Homo sapiens
Source: Enrichr library Enrichr Users Contributed Lists 2020
Set type: gene lists contributed by users
Resource: https://maayanlab.cloud/Enrichr

Genes (66):
- SMAD6 (SMAD family member 6)
- CACNG5 (calcium voltage-gated channel auxiliary subunit gamma 5)
- GNPDA1 (glucosamine-6-phosphate deaminase 1)
- PTPRO (protein tyrosine phosphatase receptor type O)
- ANKH (ANKH inorganic pyrophosphate transport regulator)
- TMPRSS7 (transmembrane serine protease 7)
- EZR (ezrin)
- STX17 (syntaxin 17)
- LRP12 (LDL receptor related protein 12)
- TMEM50B (transmembrane protein 50B)
- ERGIC1 (endoplasmic reticulum-golgi intermediate compartment 1)
- ASIC1 (acid sensing ion channel subunit 1)
- CYP26B1 (cytochrome P450 family 26 subfamily B member 1)
- TUBB6 (tubulin beta 6 class V)
- PSTPIP1 (proline-serine-threonine phosphatase interacting protein 1)
- LIMA1 (LIM domain and actin binding 1)
- RHOU (ras homolog family member U)
- TACR1 (tachykinin receptor 1)
- ARL4C (ARF like GTPase 4C)
- RASA2 (RAS p21 protein activator 2)
- CMTR1 (cap methyltransferase 1)
- IL1RAP (interleukin 1 receptor accessory protein)
- TSC22D1 (TSC22 domain family member 1)
- RNF208 (ring finger protein 208)
- TRAM2 (translocation associated membrane protein 2)
- ETV1 (ETS variant transcription factor 1)
- ITGA4 (integrin subunit alpha 4)
- DUSP1 (dual specificity phosphatase 1)
- KLF6 (KLF transcription factor 6)
- MYO1E (myosin IE)
- S100A6 (S100 calcium binding protein A6)
- RGS10 (regulator of G protein signaling 10)
- FGFR1 (fibroblast growth factor receptor 1)
- SIX6 (SIX homeobox 6)
- ACTN1 (actinin alpha 1)
- TGFB3 (transforming growth factor beta 3)
- SRFBP1 (serum response factor binding protein 1)
- NUFIP2 (nuclear FMR1 interacting protein 2)
- PFKP (phosphofructokinase, platelet)
- SPRY1 (sprouty RTK signaling antagonist 1)
- PHLDA2 (pleckstrin homology like domain family A member 2)
- ELMOD1 (ELMO domain containing 1)
- FSCN1 (fascin actin-bundling protein 1)
- CD44 (CD44 molecule (IN blood group))
- SPRY2 (sprouty RTK signaling antagonist 2)
- PLA2G4F (phospholipase A2 group IVF)
- PLEKHF1 (pleckstrin homology and FYVE domain containing 1)
- DUSP7 (dual specificity phosphatase 7)
- MMP9 (matrix metallopeptidase 9)
- SMO (smoothened, frizzled class receptor)
- SLC18A3 (solute carrier family 18 member A3)
- PDP1 (pyruvate dehydrogenase phosphatase catalytic subunit 1)
- KRT23 (keratin 23)
- NDRG1 (N-myc downstream regulated 1)
- MTFMT (mitochondrial methionyl-tRNA formyltransferase)
- RBM15 (RNA binding motif protein 15)
- MAST3 (microtubule associated serine/threonine kinase 3)
- ARPC1B (actin related protein 2/3 complex subunit 1B)
- PRKAG2 (protein kinase AMP-activated non-catalytic subunit gamma 2)
- SLC26A5 (solute carrier family 26 member 5)
- HTRA1 (HtrA serine peptidase 1)
- LAPTM4B (lysosomal protein transmembrane 4 beta)
- CD200 (CD200 molecule)
- CYP1B1 (cytochrome P450 family 1 subfamily B member 1)
- CHMP4C (charged multivesicular body protein 4C)
- CHSY1 (chondroitin sulfate synthase 1)

Gene list: RPE reprogramming, dataset: fc44d503e44a967c92f8f6b5b50b64e2
